Organism: Homo sapiens
Source: ChEA3, Enrichr query co-occurrence library
Content: the 300 genes that most often appear with the factor in gene lists submitted for enrichment analysis

Co-occurring genes (292):
SLC6A2 PITX2 PAX9 ZIC1 INSM1 PAX3 NR2F2 OSER1 TBX15 FOXA2 PITX1 LHX5 TINAGL1 EN1 GATA3 LMX1B TFAP2A CACNA1A NR5A1 FOXA1 ISL1 ALX4 TBX5 PTP4A3 SIM2
GBX2 PAX6 LPAR1 SIX3 ONECUT2 EN2 GSC MAFB EYA2 BARX1 CDH4 SOX1 ONECUT1 LHX2 SIX2 DPP6 GATA4 LHX8 TBX3 SOX9 FOXG1 DLK1 POU3F3 SOX11 CDH19
SOX17 TFAP2C TFAP2B COL2A1 TBX2 BMP7 LMX1A FEZF2 PAX2 PENK TBX4 ZIC4 HIC1 TBX1 SIX1 FOXF2 OTX2 FOXD3 IRX1 UNCX MSX2 FOXD1 BARHL1 LHX9 NCOA3
CDX2 MEIS1 EBF2 PRRX1 SFRP1 SALL3 MSC CHD6 DLX2 PAX5 CYP26B1 PAX7 FLI1 MEIS2 CXCL12 DMRTA2 HOXC4 DLEC1 AURKB TWIST1 IRX4 BARHL2 EBF3 IRX3 LOXL2
EMX2 IGFBP5 WT1 EBF1 RUNX3 GATA6 EGR1 DLX5 FOXC2 CDH8 LEF1 OTX1 SHISA2 ESRRG PROX1 MECOM PRDM16 NPPC NR4A2 GREM1 SHOX2 POU3F2 FGFR2 HAND2 LHX1
NEFM IRF8 HOXD11 MRTFA EOMES HOXC13 PDGFRA HOXC10 RBFOX1 TBR1 SHH MSX1 FOS OLIG2 GLI2 ATF3 LHX3 NRN1 KIF26B MOCOS GSX1 LGALSL TLX1 FOXF1 PXDN
BHLHE40 IGF2 SALL1 OSR2 VAX1 ELAVL2 LHFPL3 IRX2 HOXC8 MYOD1 NFIX TRPM2 FOXC1 ZIC2 HHAT SOX2 NFIA ZBTB16 POU4F1 TWIST2 CACNA1E PCDH17 VSIG2 PCDH7 TBXT
HMX1 FOXB1 HAND1 PLPPR3 EGR2 IGFBP3 EGR3 CELSR1 ACTA1 FN1 PHOX2B EVX1 NTN1 TLX3 NPRL3 SNAI2 HHIP AJAP1 CXCL10 FGFR1 HOXC6 SULF1 DLX6 OTP GAD2
HOXD10 NTRK2 DMRT2 IGFBP2 FEV DLX1 NFIB FOXE1 TMEM132C ADRA2A PTF1A NEUROD1 SLIT2 ESR1 HOXB13 ADCYAP1 NEUROD2 MNX1 SIM1 ALX1 NFATC1 FMO4 TBX18 NR2E1 OLIG1
NPY CACNA1B DDR2 ANK1 HOXB5 CELF4 SATB2 GDNF BMP2 LHX6 GATA2 NR2F1 POU4F3 EDN3 GAD1 BDNF SOX14 ERBB4 NEUROG2 BARX2 BCL11A SIX6 NEUROG1 ALDH1A2 WNT5A
PCDH8 SP5 GALNTL6 CYP1B1 HOXD9 CCN1 CASZ1 HOXB9 ID4 NR5A2 PAX8 HOXD13 GATA5 COMP PTPRN2 HOXA10 POU4F2 ASCL1 EFNA2 PDHX GFRA1 GFI1 HOXD3 HOXB3 FOXQ1
KCNK2 ALX3 SERPINB8 PCDH10 CRABP2 GRIK3 TAL1 TENM4 KCNJ3 CDH22 EVX2 POU3F1 DLGAP2 FZD10 NAV2 ZFHX3 FOXL2

Transcription factor: PAX1 (paired box 1)
